Organism: Escherichia coli K-12
Source: Gene Ontology annotations
Aspect: molecular function
Evidence codes: EXP inferred from experiment; IDA direct assay; IEA electronic annotation

Genes annotated directly (3):
- deoD: enables, EXP PMID:21672603; EXP PMID:235429; IEA
- ppnP: enables, EXP PMID:27941785; IEA
- xapA: enables, IDA PMID:15808857; IDA PMID:3042752

GO term: guanosine phosphorylase activity
Catalysis of the reaction: guanosine + phosphate = alpha-D-ribose 1-phosphate + guanine.
Identifier: GO:0047975
Parent terms: is a purine-nucleoside phosphorylase activity
